# primary hypomagnesemia

Organism: Saccharomyces cerevisiae S288C
Source: Alliance of Genome Resources disease annotations
Evidence codes: IMP mutant phenotype; ISS sequence or structural similarity

A metal metabolism disorder characterized by very low serum magnesium levels often with secondary hypocalcemia with onset typically in the first months of life.

Associated genes (2):
- ALR1 (Mg(2+) transporter ALR1): implicated, ISS based on MAGT1 (Hsa), TUSC3 (Hsa) PMID:19717468
- KAE1 (tRNA N6-adenosine threonylcarbamoyltransferase): implicated, IMP PMID:28272532; ISS based on OSGEP (Hsa) PMID:28272532

Further genes annotated to more specific terms (2):
GTR2 MAM3

Identifier: DOID:0060879
Synonyms: familial hypomagnesemia with hypercalciuria and nephrocalcinosis; HOMG; magnesium deficiencies; magnesium deficiency; primary familial hypomagnesemia
Parent terms: is a nutritional deficiency disease; is a metal metabolism disorder
Child terms with annotated genes: renal hypomagnesemia 6 (1); renal hypomagnesemia 7, with or without dilated cardiomyopathy (1)
